Organism: Bos taurus
Source: Gene Ontology annotations
Aspect: biological process
Evidence codes: IEA electronic annotation

Genes annotated directly (1):
- ARX (aristaless related homeobox): involved in, IEA

GO term: intestinal type N enteroendocrine cell differentiation
The process in which relatively unspecialized cells acquire specialized structural and/or functional features of an intestinal type N enteroendocrine cell. Intestinal type N enteroendocrine cells are found in the ileum and jejunum and secrete neurotensin.
Identifier: GO:7770024
Parent terms: is a enteroendocrine cell differentiation; is a intestinal epithelial cell differentiation
